GTEx BloodVessel 20-29 vs 40-49
Homo sapiens, Harmonizome dataset GTEx Tissue-Specific Aging Signatures

aging signature described by "GTEx [Tissue] [Background Age] vs [Sample Age]" (Genotype Tissue Expression)

Set type: tissue sample
Association: gene-tissue sample associations by differential expression of gene across tissue samples
Measurement: gene expression by RNA-seq

Increased expression (250):
PTCHD4, SEPTIN4, COXFA4L2, CADPS2, UNC13A, KCNK2, RUNX2, SEMA3E, ROBO2, GALNT3, WSCD2, KRT7, DERL3, MTNAP1, CXCR4, PGF, PCDH9, CDKN2A, RTN4R, MIR34AHG, SCN3A, PODNL1, TEX9, ZMAT3, STAT2,
PCDH10, LNCTAM34A, AHNAK2, JAKMIP2, COL10A1, LMO3, GLRB, NRGN, DAPK2, EDA2R, PHLDA3, COL11A1, IL7, POT1-AS1, SLC14A1, NOTCH2NLB, CDH11, PSTPIP2, F2R, NXPH4, UNC5B-AS1, SLC26A11, SLC26A5, HAGHL, GALNT5,
TMEM130, MNMIP1, SCGB3A2, PROS1, UNC5B, ADAMTS7, PREX2, TENM4, AGAP2-AS1, ADAMTS7P3, DLX4, NRXN3, PLXNB2, POU6F2, DDB2, SYT12, HSD17B7, MMP11, FDXR, PARD6G-AS1, CABYR, PENK, PDE11A, SCN9A, NRG2,
EOLA2-DT, FAM13A-AS1, PPP1R13L, TNS3, PROC, CCDC78, DNHD1, CCNO, DONSON, CCL28, SHTN1, XRCC3, COL16A1, ARL4C, SLC30A3, LOC101929130, SAMD11, UNC5CL, STEAP3, PALD1, KRT86, PIDD1, BRINP1, TRIM46, TMEM44,
PCDH10-DT, P4HA3, FRZB, CCDC181, GABRA4, APOBEC3H, CXCL9, FCHSD1, CD69, EYA4, EPOR, IFITM10, NPAS1, FGF17, IL7R, PATL2, ST8SIA4, PCLO, TTLL3, SCG2, SMAD6, RPS2P50, LINC02593, MAPK8IP3, GATD1-DT,
ST8SIA1, MKNK1-AS1, TRIM54, RASSF7, RFTN2, IRF3, AMZ1, CLEC2D, PRDM8, PRKX, RFTN1, FAP, AZIN2, ARHGAP18, MGAM, CSRNP3, SLC16A3, TAS2R20, GOT1-DT, RRM2B, MARCHF1, MSANTD1, CELF6, SPATA18, KRT18,
DLX3, PLA2R1, P2RY8, HSD17B1-AS1, ENGASE, CTSD, TCP10L, ESM1, LRP11, PROX2, F2RL3, SFI1, TCIRG1, SMAD7, COL24A1, MASP1, LRP1, VCAM1, RPS27L, F2RL2, C8orf34, CD109, CETP, RGS1, MEGF10,
CEMIP, UBA7, DDIT4L, NPC2, ZDHHC14, PML, TBC1D2, PYHIN1, ZBTB37, COLQ, KAZALD1, CHROMR, RUBCNL, IGFBP2, SANBR, ZBTB25, TRIM22, SCUBE1, DRD4, HAPLN3, EPS8L2, GPRIN3, KLHL6, EVI2A, PLAG1,
SEZ6L2, ERP27, UNC119, WDR97, BAIAP2L2, SLC16A8, PRDM1, CCDC200, CXCR6, SLC19A1, SPRY1, B2M, LOC101929494, MARCKS, RHBDF2, INF2, CARHSP1, PHB1P9, CORO7, NMRK1, TBC1D32, PAG1, NFASC, TNK2, ASIC3,
TAFAZZIN, EPHA5, RSKR, THBS2, UAP1L1, DEPP1, GPR88, ASXL3, ITK, SAXO4, ETV1, KAT2A, MICALL2, RAB38, CEP131, GPNMB, RNF43, NR2F2-AS1, CD72, N4BP2L2-IT2, THBS3, CLSTN3, RASA2, CATSPERE, SCNN1A

Decreased expression (250):
ZNF518B DCTN5 ALDH9A1 ZSCAN21 EPAS1 C3orf70 ATP2A2 DNAJB5 DCAF7 GYG1 OCRL CASQ1 PTPN11 WDR82 ZC3H12C MRPS17 ACTRT3 FERMT2 LAMC1 SRRD DNAJC15 POPDC1 SOS2 FAM13B FILIP1
PPP2R3A SVIL SLC8A2 SMIM10L1 E2F6 SOCS6 EIF4G2 CCDC25 QRFP DPH3 SEPHS1 MCM3 TP53INP2 AP3M1 RTL6 DNM1L COPS5 ACTG2 YBX1 MSANTD4 FAM120A ZBTB24 NDUFV3 IMMT ZSCAN25
SETD7 ZFP1 MARK1 TSR1 CAMKMT CSNK2A1 UTP11 MRPS35 POPDC1-AS1 DERL1 ZYX POLR2B IPO9 C6orf47 ZSCAN12 OGDH ADGRA3 CUL1 ABRAXAS2 LPAR1 CEP76 PCYT1A GSPT1 FBXO30 ARIH2
FASTKD2 WWP1 GNE NKIRAS2 MKRN2 FLNB RHBDD1 FBXO9 PLRG1 VAPB SORBS1 NIBAN1 RAMAC DHX8 USP54 TADA2A ZNF778 TGS1 RNF10 MFN2 PYCR2 ZNF544 OXCT1 AIMP2 FBH1
ACTR8 ABL1 ARHGEF12 MAPRE1 AP3B1 MAP7 MTMR9 PYROXD1 ASB7 POLR1F NXN CLIC4 PREP WNK1 SDAD1 RBM18 ATMIN PPP1R2 PYGB SLC25A3 CBLL1 DLD C5orf22 TYW2 TMEM184C
KIAA1143 EIF2B1 TSFM FBXW2 ISG20L2 MTFR1L LINC01128 ZKSCAN5 ENOX1 CPSF2 TIMM23 ACOX1 GSK3A CNOT11 ACOT9 UBE3C ZNF41 TIPRL PI15 ACOT2 LINC01535 ZFAND4 DYNC1LI1 ZNF746 POLDIP2
BAG2 MRPL35 GLYR1 DNAJC24 ZNF530 RASL11A SACS MDH2 PRDX3 TMEM252 AMOTL1 DIP2C-AS1 PRKCB SERBP1 FBXL5 NSMAF ZNF45 IPO7 TECPR2 UBE4A LMO4 TIRAP ACP1 NECTIN1 TBP
ZNF229 SPRTN PPP1R8 RNF216 FH ETFA CLIP1 INTS12 MTCH2 DDX52 DHX36 TAF2 AAR2 TFIP11 ETF1 HSPA4 VASP RBBP7 SNAP29 NT5C2 WDR77 STRBP DENND5A ANGPTL1 PPME1
GTPBP10 FDX1 RAB23 AP2M1 PTGES3L VTA1 SCYL3 ICE1 SLMAP TRIM26 RAC1 TFB2M GRK6 SIK3 MBNL1-AS1 CDV3 HSPB6 GTF3C4 MED1 SNX11 SMIM13 HCG11 AFG3L2 ELP5 NCBP2
CUL5 LGI3 PRKAG1 NSUN2 POLR3H USP38 GOSR1 DDB1 ZNF800 ESS2 ZNF570 SH3GLB1 ZNF584 MYLK C8orf88 SPTY2D1 NCOA4 LMBR1 GNPDA2 EIF2AK1 NAP1L4 SNRPD3 TGFBRAP1 TAF5L ZNF614
